FEZF1 (FEZ family zinc finger 1)
Homo sapiens, ChEA3 tissue library, cervix

Content: genes co-expressed with the factor in samples of this tissue

Co-expressed genes (300):
CCDC3, TRAJ32, PNMA2, TUBAP4, RP11-287J9.1, RP11-568K15.2, ZKSCAN7P1, MYL1, OR4F17, RP11-178C3.7, RP11-359P18.6, BUD31P2, RERGL, RP11-15J10.1, GPR139, RP5-837J1.1, RP3-435K13.1, CHCHD3P1, DBNDD2, RPL17P46, CRIP3, CDX2, NAT14, PSAT1P2, COX5BP1,
MTCYBP5, MYH1, FTLP15, CYCSP5, MTCYBP12, RP11-71C5.2, RP11-27I1.6, GS1-115G20.2, CYCSP42, HLA-DPA3, RP11-249C24.12, RP4-682E18.1, RP13-24G8.2, CYCSP27, RP11-92C4.4, CTD-2319I12.9, PRR32, RP11-652G5.2, LINGO1, C1orf198, OR6M3P, PALM3, BANF1P5, RP11-432M8.15, RPL31P2,
ADAMTS8, LCN10, COX20P2, PALD1, RPS15AP9, PPM1E, C2orf69P1, BSCL2, HSPB3, RP11-8J9.5, RP5-874C20.7, HES6, CSRP2, PHB1P4, RP11-113A11.3, FECH, SLC25A15P4, LGI3, ZNF859P, TOX, RP11-321E2.2, NPAP1P6, TUBB4A, KCNH2, PRXL2B,
SPINK6, STMN3, HSPA1B, PAX2, TPSG1, ISYNA1, RP11-47A17.2, GCNT1P5, CTC-459F4.7, RP5-874C20.6, AC114755.4, FOXQ1, ATP5F1BP1, KCNC3, NPAS4, RP11-1G11.2, TP73, RP3-406A7.1, MTND6P15, SOX2, DNAJB1, CTA-326K9.1, HOXD1, ACTG1P18, NMB,
NID1, MGAT3, ACAA2, TMEM54, AQP1, SLAIN1, HBQ1, NOTCH3, AC243734.1, RP11-305L7.5, KISS1R, RP11-476J6.1, SOX8, CTD-2293H3.3, RP11-34H11.6, TRIML1, LYPD6B, LKAAEAR1, SUMO1P1, CA8, GPR15, TUBB2B, CHST8, RP11-603J24.9, CACNG7,
HMX2, GABRD, AC074338.4, TP53TG3C, VANGL2, NALF2, REEP2, MYH2, CTD-2501O3.2, RP11-18B16.1, RP6-29D12.3, CTBP2P6, VWA1, SPRY1, KIF5A, CAMKV, RP11-307I14.2, MTCO1P23, DEFB134, HMX1, KLHDC8A, RP11-420C9.1, IGSF21, MMRN1, RP11-487E1.2,
MAGEA4, EZH2P1, RP11-116K4.1, KIF1A, TMEFF2, PRRT4, AP1B1P2, GRID2, KIF5C, BOLA2P3, NLRP4, TP53TG3GP, AC133551.1, NF1P8, SEMA3D, DCDC2, AZIN2, GSTA5, MRPS36P5, TMEM179, GATA4, OTOL1, MKNK2P1, RGS4, KAAG1,
RP11-510P12.1, CRIP1P4, TPGS2, TP53TG3F, SOX21, CUX2, RP11-191H23.1, F8A3, TGM2, ADGRB1, RP5-961K14.1, SSX4, SSX4B, GS1-600G8.4, RP11-673C5.1, RNASEH1P1, PPP1R1A, RP11-98H4.4, AC092013.1, USF1P1, RP11-536C10.17, RPS3P1, ALDH4A1, HCRTR2, DCAF7,
BEND4, SLC17A9, CACNA2D2, TINAG, SLC8A2, RAB39B, OR4F5, SYT3, GNAQP1, NKX2-5, RP5-1033K19.2, LIN28B, MED16, TBC1D3P1, ZSCAN1, H4C6, MYOZ2, PHLPP1, DTX3, NF1P10, RP11-364B14.3, TMEM88, MTCYBP15, S100A3, TMEM183AP1,
SCAMP5, MED15P8, CYP1D1P, EFCC1, HMGB3P18, OR7E36P, CLUHP4, PAX3, RP11-432M8.17, CSTF3, RP11-129H15.1, RP11-393K12.4, IGLV1-36, PM20D1, HSPA1A, ATP5MGP4, B4GALNT1, FAM43B, SPMIP2, ERBB4, OR8A1, C2orf72, HSPA8P4, CBLN1, SOSTDC1,
NF1P7, ZNF705G, SP3P, MTND1P2, H4C13, ENTREP2, OLIG2, S100A9, CRMP1, H3C11, CDRT15P10, PRKAR1AP1, PRR36, AC002069.6, SLC66A2, NR5A2, USP44, DASS-161H22.6, FGFBP3, NMS, TOM1L2, RP11-404K5.1, CABP2, CCDC63, CDRT15P14,
RP1-37N7.5, SMYD1, CALB2, SNCB, GIMAP1-GIMAP5, LLNLF-173C4.2, SUSD4, RP11-56H7.2, ZBTB7C, GLDC, CTNNA3, FARP2, MYL4, FABP5P4, ZFHX3, RP11-746M1.2, XAGE1A, PARP1P2, SPRY4, ATP6V0E2, TMEM278, H1-3, PPP2R2C, MYL3, RP3-399J4.1
